# positive regulation of neutrophil differentiation

Organism: Sus scrofa
Source: Gene Ontology annotations
Aspect: biological process
Evidence codes: IBA biological aspect of ancestor

Any process that activates or increases the frequency, rate or extent of neutrophil differentiation.

Genes annotated directly (1):
- EVI2B (ecotropic viral integration site 2B): involved in, IBA

Identifier: GO:0045660
Synonyms: up regulation of neutrophil differentiation; up-regulation of neutrophil differentiation; upregulation of neutrophil differentiation
Parent terms: is a positive regulation of granulocyte differentiation; is a regulation of neutrophil differentiation
Regulates: positively regulates neutrophil differentiation
